Organism: Homo sapiens
Source: Harmonizome dataset GDSC Cell Line Gene Expression Profiles
Set type: cell line
Association: gene-cell line associations by differential expression of gene across cell lines
Measurement: gene expression by microarray

High expression (249):
CYP1A2, ALX3, MED23, OLFM4, GLTP, ARF6, PADI3, OSBPL9, GRAMD1C, ACE2, DAAM1, ICAM4, GALNT12, MAP3K5, VNN2, MAP4K5, FBXO34, ACOT9, RBBP7, NDRG2, FBXW2, PERP, CYP1A1, NCK1, PSORS1C2,
NEMF, MTMR1, SOS2, ACTA1, CCNL1, KLHDC2, ABAT, KLK13, EGFL6, FBP1, NUP54, YTHDC1, RASSF3, SRGAP3, NAT1, IER2, NEK11, ALG6, CYP2C8, TMX1, RSPH6A, MUC16, TSPYL1, CYP4B1, CTRB2,
TXNRD3, DUSP9, TAF2, MPPED1, FUT6, HBEGF, ATXN10, GABBR2, ETV3, FOXE1, LGALS8, TNFRSF10C, ITGB3BP, STS, BPGM, ATP6V1A, COL4A6, OXT, RNF39, RAPGEF3, ALPK3, LMO7, UBR2, SYNPO2L, ITSN2,
RFPL1S, TTC22, IL12A, SLC16A8, EGR1, DEFB1, RNF7, SLC38A4, HEBP2, BCO1, KRT4, PHACTR2, NABP1, RND3, DUSP5, TOGARAM1, SPHAR, GTF2E1, PRKCI, FOXJ1, CLDN1, PTH2R, SYCP2, SH2D4A, SLC41A3,
BCL10, BCL2L2, PDLIM5, XPC, NMBR, CREG1, NPAT, TRIM32, PPP1R13B, NANS, PYGM, DEK, PLS3, KCNS1, WNT4, CSF2RA, TLR5, TAF7L, VGLL1, TTC9, ABCA4, ZXDC, POLE2, TNFSF15, CYP2W1,
SLC15A2, FEZF2, SLC22A8, WDR4, DUOX2, SAV1, SCGB1A1, TDRD12, FBLN2, SLC8B1, FRYL, CASP7, ARHGAP5, TACR2, SLC66A3, ELF5, HMGB3, ATR, NR2E1, LHX5, ARMC8, NIPAL2, PRRG4, MAL, COBLL1,
VNN3P, DNMT3L, ZC3H12A, CTDSPL, USP1, CYP2F1, KIAA0485, DGCR2, FBXO3, CLDN16, PLEKHF2, LCN2, IL20RA, IGF2-AS, SLC16A2, TSPAN1, PKP4, HCAR3, CX3CL1, DOP1A, ANKS1B, BTG2, ZNF214, ENTPD3, HSPA2,
ZNF223, CCNG2, PTGER1, HES1, TACSTD2, BCAS1, NEFH, DHCR24, SLC15A1, PDHX, CORO2A, OSR2, PLD1, PREP, TNFSF9, DIS3, KDM4C, PNPLA3, IFNGR1, PSMC6, H1-4, ALOX12, VNN1, RAX, SCP2,
C4BPB, FANCL, B4GALT5, AREL1, SYNGR4, SESN1, EPHX3, GPR31, BARX2, ADGRF1, ANKRD49, LAIR2, GLUL, GOLGB1, CRLF2, PSD3, NR4A1, ELF3, NDUFB1, SLC30A10, GPR87, RASGRF1, LY6D, UPB1, GCNT1,
FTCD, RABGAP1, KIAA1654, ISLR, IL36RN, CCL1, IQCH, CYP4F12, JUNB, BLCAP, PTAFR, FABP2, EXT1, CXCL6, CSTA, RARRES2, G3BP2, ZBTB7C, RPS6KA5, NMB, GJA4, YY1, ANK1, FCN1

Low expression (203):
RPAIN COX7A2L PSAP HAX1 TDRD3 GTPBP4 ASCC1 C1QBP GARS1 RAB2A GDI2 PFN1 DPAGT1 PELP1 PIP4K2A FASTKD2 LYPLA1 ATP6V1H WDR12 UBL4A NUP88 GTF2F2 SNX15 FKBP8 PAM16
DCTN5 UBE2V2 IQCE ECD NDUFS1 RRP12 THADA PRKDC PSMB6 MAP2K2 PCBD1 FAF2 LARP4B ELOB SSR4 PWWP2A ABCF2 CDK5 TMED2 EIF4A1 IMP4 P4HA1 DHX57 TUBGCP2 SPAG7
CSPP1 MRPS16 MRPS35 NHEJ1 PAQR6 GPKOW NUFIP1 MC1R E2F5 WDR46 TNPO3 YTHDF3 HEMK2 RUFY1 SLC19A1 EEF1B2 MRPL23 FARSA TXNL4A NHP2 VARS1 KPNA3 PHKG2 DIAPH2 APOBEC1
SSBP2 WBP4 LONP1 DRAP1 MRPL15 IFT88 UBE2M HBE1 DDX21 VPS72 TCEA1 CBX4 RRS1 XRCC4 RB1CC1 TRIM62 RIOK2 ARMC1 AATF TFPI RRP9 CEP112 POLR3E TRAPPC6A NDUFS8
PUS3 RABEPK TIMM10 EML4 GDF11 UBFD1 PSMD8 CPB1 MTERF4 UTP14C GLRX2 PSMG1 FBN1 PWP2 NDUFS7 MYOZ3 BRF2 LMAN2 SPEG HIGD2A DNAJB12 SIRT6 TRAP1 TIAM2 ULK1
DLEU1 CTRL ATP5F1D COLGALT2 DERL2 CLIC4 ADA UTP18 EIF3G MRPS12 KLHL7 ZBTB22 TNFSF4 DDX41 COPS5 SARS2 STX4 CAPZA1 ITGA5 JMJD6 RPS15 CAPRIN2 TBCB MRPS31 AARSD1
DDX56 PPP4C SART1 GNAZ ZNF85 TICAM1 FLOT1 HDLBP MTFR1 ATP6V1F YARS2 CNP MRPL22 GLI2 SLC25A11 BRMS1 NOC4L ABCC4 HSPBP1 TYRO3 CTNND2 MRPL12 GOSR1 THOC2 NGRN
PFDN6 ENO3 PKIG SOCS2 NUP42 HINT1 EPRS1 PUF60 SATB2 TRIM13 SLC29A3 ST6GAL1 UTP14A RRP8 XPOT SLC28A3 EID1 WDR18 UQCR11 RTN4 PFKP STX10 EIF5A CTSO CDC34
CERS2 PITPNA CCT2

Gene list: DoTc2-4510
